Cell type: Macula densa cell, Epithelium
Species: Mus musculus
Database: CellMarker 2.0
Papers: Renal-Tubule Epithelial Cell Nomenclature for Single-Cell RNA-Sequencing Studies. Journal of the American Society of Nephrology : JASN 2019 (PMID 31253652)
Tissue: Epithelium
Condition: normal

Marker genes (3):
- Oxtr (oxytocin receptor): review (PMID 31253652)
- Nos1 (nitric oxide synthase 1, neuronal): review (PMID 31253652)
- Slc12a1 (solute carrier family 12, member 1): review (PMID 31253652)
